Curated Gene Ontology annotations of one organism
Evidence codes: EXP inferred from experiment

3',2'-cyclic GMP-AMP synthase activity (molecular function, GO:0140700)
- cdnE (Cyclic GMP-AMP synthase CdnE03): enables, EXP PMID:37968393

Organism: Staphylococcus schleiferi
